Pathway: p53-Independent G1 S DNA Damage Checkpoint
Species: Rattus norvegicus
Database: Reactome, Enrichment Map gene sets
Identifier: 10183753
Note: members projected from human orthologs

Genes (44):
Adrm1, Btrc, Cdc25a, Chek1, Chek2, Cul1, Fbxw11, Psma1, Psma2, Psma3, Psma4, Psma5, Psma6, Psma7, Psmb1, Psmb2, Psmb3, Psmb4, Psmb5, Psmb6, Psmb6l1, Psmb7, Psmc1, Psmc2, Psmc3,
Psmc4, Psmc5, Psmc6, Psmd1, Psmd11, Psmd12, Psmd13, Psmd14, Psmd2, Psmd3, Psmd6, Psmd7, Psmd8, Rbx1, Rps27a, Skp1, Ubb, Ubbl1, Ubc
